# MP_SMALL_INGUINAL_LYMPH_NODES

Organism: Mus musculus
Source: MSigDB 2026.2.Mm, Mammalian Phenotype Ontology

reduced size of the lymph nodes located in the groin area

Members (6):
- Il7 (interleukin 7)
- Mmd (monocyte to macrophage differentiation-associated)
- Nfkb1 (nuclear factor of kappa light polypeptide gene enhancer in B cells 1, p105)
- Rab13 (RAB13, member RAS oncogene family)
- Rag2 (recombination activating gene 2)
- Rorc (RAR-related orphan receptor gamma)

Exact source: MP:0009624
